Set: somite development
Species: Homo sapiens
Database: Harmonizome dataset GO Biological Process Annotations 2025
Description: The progression of a somite from its initial formation to the mature structure. Somites are mesodermal clusters that are arranged segmentally along the anterior posterior axis of an embryo. (Gene Ontology, GO_0061053)
Link: http://amigo.geneontology.org/amigo/term/GO:0061053
Set type: biological process
Association: gene-biological process associations from curated gene annotations
Measurement: association by literature curation

Genes (10):
SHH, MEOX2, IHH, PTCH1, SMOX, SFRP2, LOXL3, PPP2R3A, MTHFD1, MEOX1
